# GO0040037 negative regulation of fibroblast growth factor receptor signaling pathway

Organism: Mus musculus
Source: miEAA, miRWalk GO mature

microRNAs (13):
mmu-let-7b-5p mmu-miR-362-5p mmu-miR-124-3p mmu-miR-29c-3p mmu-miR-181a-5p mmu-miR-149-5p mmu-miR-133a-3p mmu-miR-324-3p mmu-miR-758-3p mmu-miR-210-3p mmu-miR-206-3p mmu-miR-21a-5p mmu-miR-297a-5p
